Pellagra
Homo sapiens, Enrichr library Jensen DISEASES

Set type: genes associated with a disease
Resource: http://diseases.jensenlab.org/

Genes (19):
- CLDN15 (claudin 15)
- SRP72 (signal recognition particle 72)
- SLC6A20 (solute carrier family 6 member 20)
- SLC6A19 (solute carrier family 6 member 19)
- WARS1 (tryptophanyl-tRNA synthetase 1)
- QPRT (quinolinate phosphoribosyltransferase)
- NAPRT (nicotinate phosphoribosyltransferase)
- KYNU (kynureninase)
- LEAP2 (liver enriched antimicrobial peptide 2)
- CLDN12 (claudin 12)
- NNMT (nicotinamide N-methyltransferase)
- ACMSD (aminocarboxymuconate semialdehyde decarboxylase)
- PGD (phosphogluconate dehydrogenase)
- GAPDH (glyceraldehyde-3-phosphate dehydrogenase)
- TXNDC9 (thioredoxin domain containing 9)
- TIMELESS (timeless circadian regulator)
- HAAO (3-hydroxyanthranilate 3,4-dioxygenase)
- STAC3 (SH3 and cysteine rich domain 3)
- GSR (glutathione-disulfide reductase)
